positive regulation of cellular response to oxidative stress
Homo sapiens, Harmonizome dataset GO Biological Process Annotations

Any process that activates or increases the frequency, rate or extent of cellular response to oxidative stress. (Gene Ontology, GO_1900409)

Link: http://amigo.geneontology.org/amigo/term/GO:1900409
Set type: biological process
Association: gene-biological process associations from curated gene annotations
Measurement: association by literature curation

Genes (10):
NOX1, FBXW7, SNCA, SFPQ, SOD1, MCL1, PRKN, MMP3, HDAC6, PARK7
